Organism: Homo sapiens
Source: Human Reference Atlas ASCT+B tables
Organ: allen brain
References: Bakken, Trygve E et al. 2021. “Comparative Cellular Analysis of Motor Cortex in Human, Marmoset and Mouse.” Nature 598 (7879): 111–19. https://doi.org/10.1038/s41586-021-03465-8.; https://doi.org/10.1038/s41586-021-03465-8

Gene markers (2):
NPSR1-AS1 VGLL3

Cell type: Exc L5 FEZF2 PKD2L1, allen brain
Located in: Primary motor cortex
